Disease: tympanosclerosis
Species: Caenorhabditis elegans
Database: Alliance of Genome Resources disease annotations
Description: The formation of dense connective tissue in the TYMPANIC MEMBRANE that does not necessarily cause or lead to loss of hearing.
Identifier: DOID:1214
Synonyms: intratympanic tympanosclerosis; myringoscleroses; myringosclerosis; tympanic calcification; tympanoscleroses
Parent terms: is a auditory system disease; is a tympanic membrane disease
Evidence codes: IEA electronic annotation

Associated genes (5):
- C27A7.3 (Ectonucleotide pyrophosphatase/phosphodiesterase C27A7.1;Ectonucleotide pyrophosphatase/phosphodiesterase C27A7.3): implicated via orthology, IEA based on Enpp1 (Mmu)
- ctl-1 (Catalase-2): marker via orthology, IEA based on CAT (Hsa)
- ctl-2 (Peroxisomal catalase 1): marker via orthology, IEA based on CAT (Hsa)
- ctl-3 (Catalase): marker via orthology, IEA based on CAT (Hsa)
- enpp-1 (Ectonucleotide pyrophosphatase/phosphodiesterase C27A7.1;NUC domain-containing protein): implicated via orthology, IEA based on Enpp1 (Mmu)
